# arachidonate 5-lipoxygenase activity

Organism: Bos taurus
Source: Gene Ontology annotations
Aspect: molecular function
Evidence codes: IBA biological aspect of ancestor; IEA electronic annotation

Catalysis of the reaction: (5Z,8Z,11Z,14Z)-eicosatetraenoate + O2 = H2O + leukotriene A4.

Genes annotated directly (1):
- ALOX5 (arachidonate 5-lipoxygenase): enables, IEA; IBA

Identifier: GO:0004051
Parent terms: is a oxidoreductase activity, acting on single donors with incorporation of molecular oxygen, incorporation of two atoms of oxygen
